Organism: Homo sapiens
Source: Harmonizome dataset GeneRIF Biological Term Annotations
Set type: biological term
Association: gene-biological term associations from literature-supported statements describing functions of genes
Measurement: association by literature curation

Genes (19):
- APP (amyloid beta precursor protein)
- CRP (C-reactive protein)
- CXCL8 (C-X-C motif chemokine ligand 8)
- FASLG (Fas ligand)
- IFNA2 (interferon alpha 2)
- IL6 (interleukin 6)
- MAPK14 (mitogen-activated protein kinase 14)
- MAPKAPK2 (MAPK activated protein kinase 2)
- MMP9 (matrix metallopeptidase 9)
- MPO (myeloperoxidase)
- MUC5AC (mucin 5AC, oligomeric mucus/gel-forming)
- NFE2L2 (NFE2 like bZIP transcription factor 2)
- NFKB1 (nuclear factor kappa B subunit 1)
- NFKBIA (NFKB inhibitor alpha)
- PRDX1 (peroxiredoxin 1)
- PRDX3 (peroxiredoxin 3)
- TIMP3 (TIMP metallopeptidase inhibitor 3)
- TXN (thioredoxin)
- TXN2 (thioredoxin 2)

Gene set: acrolein
An enal that is prop-2-ene with an oxo group at position 1. (Chemical Entities of Biological Interest Ontology, CHEBI_15368)
